GO term: phagophore
Species: Sus scrofa
Database: Gene Ontology annotations
Description: A disk-like structure that expands, rounds up into a cup-shaped structure, and eventually closes around its cargo (for example cytoplasmic components) to become an autophagosome or Cvt vesicle.
Identifier: GO:0061908
Parent terms: is a cellular anatomical structure; part of cytoplasm
Aspect: cellular component
Evidence codes: IBA biological aspect of ancestor

Genes annotated directly (3):
- ATG2A (autophagy related 2A): is active in, IBA
- ATG2B (autophagy related 2B): is active in, IBA
- ATG5 (autophagy related 5): is active in, IBA
